Set: Obtundation Status
Species: Homo sapiens
Database: Harmonizome dataset DisGeNET Gene-Disease Associations
Link: https://www.disgenet.org/browser/0/1/0/C4023511
Set type: disease
Association: gene-disease associations curated from genetic association studies
Measurement: genetic association by data aggregation from genome-wide association and other genetic association studies

Genes (12):
ADGRV1 GABRA1 GABRD GABRG2 HCN1 PCDH19 SCN1A SCN1B SCN2A SCN9A STX1B STXBP1
